carnitine transmembrane transporter activity
Escherichia coli K-12, Gene Ontology annotations

Enables the transfer of carnitine across a membrane. Carnitine is a compound that participates in the transfer of acyl groups across the inner mitochondrial membrane.

Identifier: GO:0015226
Synonyms: vitamin Bt transporter activity
Parent terms: is a quaternary ammonium group transmembrane transporter activity; is a modified amino acid transmembrane transporter activity
Child terms with annotated genes: (R)-carnitine transmembrane transporter activity (1)
Aspect: molecular function
Evidence codes: IBA biological aspect of ancestor; IDA direct assay

Genes annotated directly (2):
- caiT (L-carnitine:gamma-butyrobetaine antiporter): enables, IDA PMID:12163501
- proW (glycine betaine ABC transporter membrane subunit ProW): enables, IBA
